GO term: methylated-DNA-[protein]-cysteine S-methyltransferase activity
Species: Schizosaccharomyces pombe
Database: Gene Ontology annotations
Description: Catalysis of the reaction: DNA (containing 6-O-methylguanine) + (protein)-L-cysteine = DNA (without 6-O-methylguanine) + protein S-methyl-L-cysteine.
Identifier: GO:0003908
Synonyms: DNA-6-O-methylguanine:[protein]-L-cysteine S-methyltransferase activity; MGMT
Parent terms: is a S-methyltransferase activity; is a protein methyltransferase activity
Aspect: molecular function
Evidence codes: IDA direct assay

Shown not to apply (1):
- atl1 (alkyltransferase-like protein Atl1): enables, IDA PMID:16679453
